Gene set: Genes with Mutations Associated with Cataract
Species: Homo sapiens
Database: Enrichr library Elsevier Pathway Collection
Set type: genes taking part in a curated pathway
Resource: http://www.transgene.ru/disease-pathways/

Genes (21):
- BFSP1 (beaded filament structural protein 1)
- BFSP2 (beaded filament structural protein 2)
- CRYAA (crystallin alpha A)
- CRYAB (crystallin alpha B)
- CRYBA4 (crystallin beta A4)
- CRYBB1 (crystallin beta B1)
- CRYBB2 (crystallin beta B2)
- CRYBB3 (crystallin beta B3)
- CRYGC (crystallin gamma C)
- CRYGD (crystallin gamma D)
- CRYGS (crystallin gamma S)
- EPHA2 (EPH receptor A2)
- GALK1 (galactokinase 1)
- GJA3 (gap junction protein alpha 3)
- GJA8 (gap junction protein alpha 8)
- HSF4 (heat shock transcription factor 4)
- LIM2 (lens intrinsic membrane protein 2)
- MAF (MAF bZIP transcription factor)
- MIP (major intrinsic protein of lens fiber)
- PITX3 (paired like homeodomain 3)
- SLC16A12 (solute carrier family 16 member 12)
